sialic acid:proton symporter activity
Caenorhabditis elegans, Gene Ontology annotations

Enables the transfer of a solute or solutes from one side of a membrane to the other according to the reaction: sialate(out) + H+(out) = sialate(in) + H+(in).

Identifier: GO:0015538
Synonyms: sialic acid:hydrogen symporter activity
Parent terms: is a sialic acid transmembrane transporter activity; is a solute:proton symporter activity
Aspect: molecular function
Evidence codes: IEA electronic annotation

Genes annotated directly (1):
- slc-17.1 (Sialin): enables, IEA
